Organism: Homo sapiens
Source: Harmonizome dataset GO Cellular Component Annotations
Set type: cellular component
Association: gene-cellular component associations from curated gene annotations
Measurement: association by literature curation

Genes (10):
EMC1, EMC10, EMC2, EMC3, EMC4, EMC6, EMC7, EMC8, EMC9, MMGT1

Gene list: er membrane protein complex
A transmembrane protein complex that is involved in protein folding in the endoplasmic reticulum. In S. cerevisiae, it has six members: EMC1, EMC2, AIM27, EMC4, KRE27, and EMC6. (Gene Ontology, GO_0072546)
Link: http://amigo.geneontology.org/amigo/term/GO:0072546
